Phenotype: ventricular epicardium
Species: Danio rerio
Database: ZFIN single-gene phenotypes, by affected structure or process
Description: The external layer of the ventricle bounding the ventricular myocardium.  It is formed by a single layer of mesothelial cells supported by a basal lamina, and imbricated with collagen, fibroblasts, and vascular structures in the subepicardial space.
Identifier: ZFA:0005058
Parent terms: is a anatomical entity; is a portion of tissue; part of cardiac ventricle; part of epicardium
Aspect: zebrafish anatomy

Genes whose perturbation gives this phenotype (3):
- alpk2 (alpha kinase 2): (absent) f1Tg; pd37Tg + MO1-alpk2 + MO2-alpk2 ZDB-PUB-180612-3
- tcf21 (transcription factor 21): (cell decreased amount) tcf21<bns427/bns427>; bns7Tg; pd41Tg ZDB-PUB-220930-6
- wt1a (WT1 transcription factor a): (cell decreased amount) wt1a<bns428/bns428>; bns7Tg; pd41Tg ZDB-PUB-220930-6; (cell absent) wt1a<bns428/bns428>; bns7Tg; pd41Tg ZDB-PUB-220930-6
